Pulmonary Emphysema
Homo sapiens, Enrichr library DisGeNET

Set type: genes associated with a disease
Resource: https://www.disgenet.org

Genes (224):
TIMP3, ELANE, CD74, APOM, SFTPD, ISYNA1, FOSL1, PLAGL2, AGER, MAPK3, SMPD2, DNM1L, ABCA3, CYP1B1, ELN, IL13, NR1I2, KL, ARHGEF7, IGFBP7, NOS2, SLC52A2, XRCC6, MMP10, CLPTM1L,
EGF, VEGFA, IKBKB, LRPPRC, PTPN1, MMP9, DEXI, HDAC2, WG, PCSK9, ITGAM, NOS3, TXN, ADRB2, FOS, CHI3L1, CLOCK, RMDN3, SMAD7, PPT2, ITGAV, TNF, CFTR, SYBU, PGF,
SPINK5, FOXP3, ORC4, LRP5, JUNB, SMAD3, S100A4, ENTPD1, MYD88, MAN1C1, NOS1, JUN, NFKB1, TLR2, MIR34C, HIF1A, CAV1, SERPINA3, STAT3, KDR, GSTP1, FBLN5, CTSE, DDIT4, TAPBP,
TFEB, C3, TSC1, SMARCAL1, GPX1, NFE2L2, CXCL8, NSMCE3, SERPINE2, ITGB6, VCP, ATP6V0A2, CCL2, PRTN3, RNF5, NREP, DBA2, FAS, ATD, TGFA, CADM1, GNE, DNAH8, TP53, MIR15B,
ASCC1, CCN1, EPAS1, FEV, CDT1, ITGAX, PSG2, GZMB, CHRNA3, LOXL2, PTMA, RMDN2, PWAR1, PLTP, TGFB1, HPGDS, VCAN, RMDN1, MMP14, SLPI, EGR1, CAT, SOX5, CDKN2A, EPHX1,
FUT8, KLF9, AMFR, TIMP2, FGF7, OAZ1, MIR133B, TAP1, SERPINA13P, CEACAM5, MARK2, HMOX1, IL1B, GLA, MLLT10, IL10, SCGB1A1, BICD1, CTSS, CEACAM7, LINC-ROR, IL18, PTMAP4, TERT, CYP2A6,
PPARG, APOA1, C3AR1, FOXO3, JUND, PTPRO, SERPING1, COPD13, MAP1LC3B, NKX2-1, KRT8, TAFAZZIN, SOD1, MIR22, MMP1, IFNG, CD46, A2M, APC, TSC2, BSG, CDK4, SERPIND1, CCL5, CX3CL1,
SFTPB, HHIP, GABPA, HDAC4, TGFBR3, EFEMP2, MIR223, FLCN, LOC100506248, PLF, SERPINE1, F2R, CXCL13, IL17RA, ITGA5, KEAP1, IL6ST, SESN2, H2AX, FAM13A, HGF, EPCAM, TAP2, FOSB, IGFBP5,
CASP3, MMP2, MIR328, CEACAM3, COPD, SERPINA1, SFRP1, FBN1, ABI3BP, KLF10, TRBV20OR9-2, IL6, CX3CR1, LMNA, MMP12, TLR4, CD40, IL16, SIRT1, IGFBP3, SNRPF, LTBP4, ABHD2, MOK
